Gene list: branching involved in open tracheal system development (GO:0060446)
Species: Drosophila melanogaster
Database: FlyEnrichr library GO Biological Process 2018
Set type: genes annotated to a Gene Ontology biological process

Genes (60):
ago aPKC apt arm baz bnl bs btl caps CCT3 Cdc42 csw dmt dnd dpp dysf ed esg foi form3 gammaCOP grh Gyc76C heca Hph
Lam mbo Mkp3 noc Nsf2 par-6 pnt put pyd Raf Ras85D rhea Rheb rib Sec5 seq sgl shg shot stac stumps sty mTor trn TSG101
ttk Vha100-1 Vha13 Vha26 VhaAC39-1 VhaAC39-2 VhaPPA1-1 wg Zpr1 Zyx
